# PD230697

Organism: Homo sapiens
Source: Probes & Drugs

Targets (14):
- ALDH1A1 (aldehyde dehydrogenase 1 family member A1): biochemical pActivity 5.15
- ALOX12 (arachidonate 12-lipoxygenase, 12S type): biochemical pActivity 5.3
- FFP: biochemical pActivity 5.0
- GAA (alpha glucosidase): biochemical pActivity 4.95
- HPGD (15-hydroxyprostaglandin dehydrogenase): biochemical pActivity 4.6
- KMT2A (lysine methyltransferase 2A): biochemical pActivity 4.9
- L3MBTL1 (L3MBTL histone methyl-lysine binding protein 1): biochemical pActivity 4.6
- LMNA (lamin A/C): biochemical pActivity 4.95
- MAPT (microtubule associated protein tau): biochemical pActivity 4.75
- MEN1 (menin 1): biochemical pActivity 4.9
- PKM (pyruvate kinase M1/2): biochemical pActivity 4.6
- POLB (DNA polymerase beta): biochemical pActivity 4.7
- RORC (RAR related orphan receptor C): biochemical pActivity 5.38
- TGR: biochemical pActivity 5.25
